cellular response to cocaine (GO:0071314)
Homo sapiens, miEAA, GO Annotations indirect mature

microRNAs (8):
- hsa-miR-127-3p
- hsa-miR-1285-3p
- hsa-miR-155-5p
- hsa-miR-16-5p
- hsa-miR-30a-5p
- hsa-miR-34a-5p
- hsa-miR-375-3p
- hsa-miR-7-5p
